# Protein-glutamine gamma-glutamyltransferase, eukaryota

Organism: Homo sapiens
Source: Harmonizome dataset InterPro Predicted Protein Domain Annotations
Set type: protein domain
Association: protein-protein domain associations by sequence similarity to domain signatures
Measurement: association by computational motif search

Genes (9):
- TGM2 (transglutaminase 2)
- TGM4 (transglutaminase 4)
- TGM3 (transglutaminase 3)
- TGM1 (transglutaminase 1)
- TGM7 (transglutaminase 7)
- TGM6 (transglutaminase 6)
- TGM5 (transglutaminase 5)
- F13A1 (coagulation factor XIII A chain)
- EPB42 (erythrocyte membrane protein band 4.2)

Link: https://www.ebi.ac.uk/interpro/entry/IPR023608
